# DRAP1 (DR1 associated protein 1) (part 1 of 3)

Organism: Homo sapiens
Source: TFLink, small- and large-scale evidence

Targets (9075):
A1CF, A2M, AAAS, AACS, AAGAB, AAK1, AAMDC, AAMP, AANAT, AAR2, AARS1, AARS2, AARSD1, AASDH, AASDHPPT, AASS, ABAT, ABCA1, ABCA3, ABCA4, ABCA5, ABCA7, ABCB1, ABCB6, ABCB7,
ABCB9, ABCC10, ABCC11, ABCC2, ABCC3, ABCC5, ABCC6, ABCD1, ABCD3, ABCD4, ABCE1, ABCF1, ABCF2, ABCF3, ABHD1, ABHD10, ABHD11, ABHD12, ABHD13, ABHD14A, ABHD14A-ACY1, ABHD14B, ABHD16A, ABHD17A, ABHD17B,
ABHD2, ABHD3, ABHD4, ABHD5, ABHD8, ABI1, ABITRAM, ABLIM1, ABLIM2, ABR, ABRAXAS1, ABRAXAS2, ABT1, ABTB2, ABTB3, ACAA1, ACACA, ACACB, ACAD10, ACAD8, ACAD9, ACADM, ACADS, ACADSB, ACADVL,
ACAP1, ACAP2, ACAP3, ACAT1, ACAT2, ACBD3, ACBD4, ACBD5, ACBD7, ACD, ACER2, ACIN1, ACKR2, ACLY, ACO1, ACO2, ACOT1, ACOT13, ACOT2, ACOT6, ACOT7, ACOT8, ACOT9, ACOX1, ACOX2,
ACOX3, ACP1, ACP2, ACP3, ACP5, ACP6, ACSF2, ACSF3, ACSL3, ACSL4, ACSL5, ACSL6, ACSM2B, ACSM3, ACSS2, ACSS3, ACTA2, ACTB, ACTG1, ACTL6B, ACTMAP, ACTN1, ACTN3, ACTN4, ACTR1A,
ACTR1B, ACTR2, ACTR3, ACTR3C, ACTR5, ACTR6, ACVR1, ACY1, ACYP1, ACYP2, ADA, ADAM10, ADAM11, ADAM15, ADAM17, ADAM22, ADAM28, ADAM9, ADAMTS13, ADAMTS17, ADAMTS4, ADAP1, ADAP2, ADAR, ADARB1,
ADAT1, ADAT2, ADAT3, ADCK5, ADCY6, ADCY9, ADD1, ADD3, ADGRA3, ADGRB3, ADGRE3, ADGRF3, ADGRG3, ADGRG6, ADH4, ADH5, ADH6, ADHFE1, ADI1, ADIPOR2, ADISSP, ADK, ADM, ADM2, ADNP,
ADNP2, ADO, ADPGK, ADPRHL1, ADPRM, ADPRS, ADRM1, ADSL, ADSS1, AEN, AFAP1, AFF1, AFF4, AFG2A, AFG2B, AFG3L2, AFMID, AFP, AFTPH, AGA, AGAP1, AGAP3, AGFG1, AGFG2, AGGF1,
AGL, AGMAT, AGO1, AGPAT1, AGPAT3, AGPAT5, AGPS, AGT, AGTR1, AGTRAP, AGXT, AHCTF1, AHCY, AHCYL1, AHDC1, AHNAK, AHSA1, AHSA2P, AHSG, AIDA, AIF1, AIFM1, AIFM2, AIG1, AIMP1,
AIMP2, AIP, AIRIM, AJUBA, AK1, AK2, AK3, AK6, AK7, AKAIN1, AKAP1, AKAP10, AKAP11, AKAP13, AKAP17A, AKAP3, AKAP7, AKAP8, AKAP8L, AKAP9, AKIP1, AKIRIN1, AKIRIN2, AKR1A1, AKR1B1,
AKR1B10, AKR1C1, AKR1C2, AKR1C3, AKR1D1, AKR7A2, AKT1, AKT1S1, AKT2, AKTIP, ALAD, ALAS1, ALB, ALCAM, ALDH16A1, ALDH18A1, ALDH1A1, ALDH1A2, ALDH1B1, ALDH1L1, ALDH2, ALDH3A2, ALDH3B1, ALDH4A1, ALDH6A1,
ALDH7A1, ALDOA, ALDOC, ALG1, ALG10B, ALG11, ALG12, ALG2, ALG3, ALG5, ALG6, ALG8, ALG9, ALKBH1, ALKBH2, ALKBH3, ALKBH4, ALKBH5, ALKBH6, ALKBH7, ALOX12B, ALOXE3, ALPL, ALS2, ALYREF,
AMBP, AMBRA1, AMD1, AMDHD1, AMDHD2, AMMECR1, AMMECR1L, AMN1, AMOTL2, AMPD2, AMPD3, AMT, AMZ2, ANAPC1, ANAPC10, ANAPC11, ANAPC15, ANAPC16, ANAPC2, ANAPC4, ANAPC5, ANG, ANGEL2, ANGPTL4, ANGPTL8,
ANKAR, ANKEF1, ANKFY1, ANKHD1, ANKHD1-EIF4EBP3, ANKIB1, ANKMY1, ANKMY2, ANKRA2, ANKRD1, ANKRD10, ANKRD11, ANKRD13A, ANKRD13C, ANKRD13C-DT, ANKRD13D, ANKRD16, ANKRD17, ANKRD20A4P, ANKRD23, ANKRD24, ANKRD27, ANKRD28, ANKRD34A, ANKRD36,
ANKRD36B, ANKRD36C, ANKRD37, ANKRD39, ANKRD40, ANKRD42, ANKRD46, ANKRD49, ANKRD54, ANKRD65, ANKRD9, ANKS1A, ANKS3, ANKS4B, ANKZF1, ANLN, ANO10, ANO6, ANO8, ANO9, ANP32A, ANP32E, ANPEP, ANTKMT, ANTXR2,
ANXA11, ANXA2, ANXA4, ANXA6, ANXA7, ANXA9, AOC2, AP1AR, AP1B1, AP1G1, AP1M1, AP1M2, AP1S1, AP1S2, AP2A1, AP2A2, AP2B1, AP2M1, AP2S1, AP3B1, AP3B2, AP3D1, AP3M1, AP3M2, AP3S1,
AP3S2, AP4B1, AP4S1, AP5M1, AP5Z1, APBB2, APBB3, APC, APEH, APEX1, APH1A, API5, APIP, APLF, APLP2, APMAP, APOA1, APOA2, APOA5, APOB, APOBEC3C, APOBEC3D, APOBEC3F, APOBEC3G, APOC1,
APOC2, APOC3, APOC4, APOE, APOF, APOH, APOL1, APOL2, APOL6, APOLD1, APP, APPBP2, APPL1, APRT, APTX, AQP3, AQP7, AQR, ARAF, ARB2A, ARC, AREL1, ARF1, ARF3, ARF4,
ARF5, ARF6, ARFGAP1, ARFGAP2, ARFGAP3, ARFGEF2, ARFGEF3, ARFIP2, ARFRP1, ARG1, ARG2, ARGLU1, ARHGAP1, ARHGAP11B, ARHGAP17, ARHGAP18, ARHGAP19, ARHGAP21, ARHGAP22, ARHGAP25, ARHGAP26, ARHGAP27, ARHGAP29, ARHGAP33, ARHGAP4,
ARHGAP40, ARHGAP45, ARHGAP5, ARHGDIA, ARHGEF1, ARHGEF10L, ARHGEF11, ARHGEF16, ARHGEF17, ARHGEF18, ARHGEF19, ARHGEF2, ARHGEF25, ARHGEF28, ARHGEF3, ARHGEF37, ARHGEF39, ARHGEF9, ARID1A, ARID1B, ARID2, ARID3A, ARID4A, ARID4B, ARID5A,
ARID5B, ARIH1, ARK2N, ARL11, ARL13B, ARL14EP, ARL15, ARL16, ARL17A, ARL2BP, ARL4A, ARL4D, ARL5A, ARL5B, ARL6IP1, ARL6IP5, ARL6IP6, ARL8B, ARLN, ARMC1, ARMC10, ARMC5, ARMC6, ARMC7, ARMC8,
ARMC9, ARMCX3, ARMCX5, ARMH1, ARMH3, ARNT, ARPC1A, ARPC1B, ARPC2, ARPC3, ARPC4, ARPC4-TTLL3, ARPC5, ARPC5L, ARPP19, ARRB1, ARRDC1, ARRDC2, ARRDC3, ARRDC4, ARSA, ARSB, ARSK, ARSL, ART4,
ARV1, ARVCF, ASAH2B, ASB1, ASB3, ASB6, ASCC1, ASCC2, ASCC3, ASDURF, ASF1A, ASF1B, ASGR1, ASH2L, ASL, ASMTL, ASNS, ASNSD1, ASPH, ASPHD1, ASPM, ASPSCR1, ASRGL1, ASS1, ASTE1,
ASTN2, ASXL1, ASXL2, ATAD1, ATAD2, ATAD2B, ATAD3A, ATAD3B, ATAT1, ATE1, ATF2, ATF3, ATF5, ATF6, ATF7, ATF7-NPFF, ATF7IP, ATF7IP2, ATG12, ATG13, ATG14, ATG16L1, ATG16L2, ATG2A, ATG4A,
ATG4B, ATG4D, ATG5, ATG7, ATG9A, ATIC, ATL1, ATL2, ATM, ATN1, ATOSA, ATOSB, ATOX1, ATP10D, ATP11C, ATP13A1, ATP13A2, ATP13A3, ATP13A4, ATP1A1, ATP1B1, ATP1B2, ATP1B3, ATP23, ATP2A2,
ATP2B1, ATP2B4, ATP5F1A, ATP5F1B, ATP5F1C, ATP5F1D, ATP5F1E, ATP5IF1, ATP5MC2, ATP5MC3, ATP5ME, ATP5MF, ATP5MF-PTCD1, ATP5MJ, ATP5MK, ATP5PB, ATP5PD, ATP5PF, ATP5PO, ATP6AP1, ATP6AP1L, ATP6AP2, ATP6V0A1, ATP6V0A2, ATP6V0B,
ATP6V0C, ATP6V0D1, ATP6V0E1, ATP6V0E2, ATP6V1B2, ATP6V1C1, ATP6V1E1, ATP6V1G1, ATP6V1G2, ATP6V1G2-DDX39B, ATP7B, ATP8A1, ATP8B2, ATP8B3, ATP9B, ATPAF1, ATPAF2, ATPSCKMT, ATR, ATRAID, ATRIP, ATRN, ATRX, ATXN1, ATXN1L,
ATXN2, ATXN2L, ATXN7, ATXN7L1, ATXN7L3, ATXN7L3B, AUNIP, AUP1, AURKA, AURKAIP1, AURKB, AUTS2, AVL9, AVPI1, AXIN1, AXIN2, AZGP1, AZIN1, AZIN2, B2M, B3GALNT2, B3GALT6, B3GAT3, B3GNT4, B3GNT8,
B4GALNT1, B4GALT1, B4GALT2, B4GALT3, B4GALT4, B9D1, BABAM1, BABAM2, BACE1, BAG1, BAG2, BAG3, BAG6, BAHCC1, BAHD1, BAIAP2, BAIAP2L1, BAIAP2L2, BAIAP3, BAMBI, BANF1, BAP1, BAP18, BARD1, BARHL1,
BATF2, BAX, BAZ1A, BAZ1B, BAZ2A, BAZ2B, BBC3, BBLN, BBS1, BBS2, BBS4, BBS7, BBS9, BBX, BCAM, BCAP31, BCAR1, BCAR3, BCAS2, BCAS3, BCAT2, BCCIP, BCDIN3D, BCKDHA, BCKDHB,
BCKDK, BCL10, BCL2L1, BCL2L11, BCL2L12, BCL2L13, BCL2L2, BCL6, BCL7C, BCL9, BCL9L, BCLAF1, BCORL1, BCR, BCS1L, BDH2, BEND3, BEND6, BET1, BET1L, BEX1, BFAR, BFSP1, BHLHE40, BHMT,
BICD1, BICD2, BICDL1, BICRA, BICRAL, BIN1, BIRC2, BIRC5, BIRC6, BIRC7, BIVM, BKGD, BLCAP, BLM, BLOC1S2, BLOC1S3, BLOC1S4, BLOC1S5, BLOC1S5-TXNDC5, BLOC1S6, BLTP1, BLTP2, BLTP3B, BLVRA, BLVRB,
BMAL1, BMERB1, BMF, BMP4, BMP6, BMP8A, BMPR1A, BMPR2, BMS1, BNIP3, BNIP3L, BOD1, BOK, BOLA1, BOP1, BORA, BORCS5, BORCS7, BORCS7-ASMT, BORCS8, BPGM, BPHL, BPIFB2, BPNT1, BPNT2,
BPTF, BRAP, BRAT1, BRCA1, BRCA2, BRCC3, BRD10, BRD2, BRD3, BRD3OS, BRD8, BRF1, BRF2, BRI3, BRIX1, BRK1, BRME1, BRMS1, BRMS1L, BROX, BRPF1, BRPF3, BRSK2, BRWD1, BRWD3,
BSCL2, BSDC1, BSG, BST2, BTAF1, BTBD1, BTBD10, BTBD16, BTBD19, BTBD7, BTD, BTF3, BTF3L4, BTG1, BTG2, BTG3, BTK, BUB1, BUB1B, BUB3, BUD13, BUD23, BUD31, BZW1, BZW2,
C11orf24, C11orf52, C11orf65, C11orf68, C11orf71, C11orf91, C11orf98, C12orf43, C12orf57, C12orf60, C12orf76, C14orf93, C15orf40, C16orf46, C16orf86, C16orf95, C17orf100, C17orf67, C17orf75, C18orf21, C18orf32, C18orf54, C19orf44, C19orf47, C19orf48P,
C19orf53, C19orf73, C1D, C1GALT1, C1GALT1C1, C1orf105, C1orf116, C1orf122, C1orf159, C1orf50, C1orf52, C1orf74, C1QBP, C1QL1, C1QL4, C1QTNF1, C1QTNF6, C1RL, C2, C20orf204, C21orf58, C22orf23, C22orf39, C22orf46P, C2CD2L,
C2CD3, C2CD4A, C2CD5, C2orf15, C2orf42, C2orf69, C2orf72, C2orf76, C2orf81, C2orf92, C3, C3orf38, C3orf52, C4orf33, C4orf36, C4orf46, C5, C5orf15, C5orf22, C5orf24, C5orf34, C5orf63, C6orf120, C6orf136, C6orf47,
C6orf52, C6orf62, C6orf89, C7orf25, C8B, C8orf33, C8orf44, C8orf82, C9orf43, C9orf72, C9orf78, C9orf85, CA13, CA14, CA5A, CAAP1, CAB39, CAB39L, CABIN1, CABLES1, CABLES2, CABYR, CACFD1, CACNA1G, CACNA2D4,
CACNB1, CACTIN, CACUL1, CACYBP, CADM1, CADM2, CAGE1, CALB1, CALB2, CALCOCO1, CALCOCO2, CALD1, CALM1, CALM2, CALM3, CALML4, CALR, CALR3, CAMK1, CAMK2B, CAMK2D, CAMK2N1, CAMLG, CAMSAP2, CAMTA1,
CAMTA2, CAND1, CANT1, CANX, CAP1, CAP2, CAPG, CAPN1, CAPN10, CAPN5, CAPN7, CAPNS1, CAPRIN1, CAPRIN2, CAPS2, CAPZA1, CAPZA2, CARD10, CARD19, CARD8, CARHSP1, CARINH, CARNMT1, CARS2, CASC3,
CASD1, CASKIN2, CASP10, CASP2, CASP3, CASP8, CASP9, CAST, CASTOR1, CASTOR3P, CASZ1, CAT, CATIP, CATSPER4, CATSPERD, CATSPERG, CAVIN2, CBFA2T2, CBFB, CBL, CBLB, CBLL1, CBLN2, CBLN3, CBR1,
CBR4, CBX1, CBX2, CBX3, CBX4, CBX5, CBX8, CBY1, CC2D1A, CC2D1B, CCAR1, CCAR2, CCDC102B, CCDC106, CCDC107, CCDC112, CCDC117, CCDC12, CCDC121, CCDC122, CCDC125, CCDC126, CCDC127, CCDC134, CCDC137,
CCDC14, CCDC142, CCDC144A, CCDC144NL, CCDC146, CCDC148, CCDC15, CCDC150, CCDC154, CCDC157, CCDC159, CCDC163, CCDC167, CCDC174, CCDC18, CCDC183, CCDC186, CCDC191, CCDC192, CCDC25, CCDC28A, CCDC28A-AS1, CCDC32, CCDC34, CCDC38,
CCDC40, CCDC43, CCDC47, CCDC51, CCDC57, CCDC59, CCDC6, CCDC61, CCDC63, CCDC66, CCDC68, CCDC69, CCDC71, CCDC77, CCDC82, CCDC83, CCDC85C, CCDC86, CCDC87, CCDC88A, CCDC88B, CCDC9, CCDC90B, CCDC92, CCDC93,
CCDC97, CCHCR1, CCL15, CCL15-CCL14, CCL16, CCL20, CCM2, CCM2L, CCN2, CCNA2, CCNB1, CCNB1IP1, CCNB2, CCNC, CCND1, CCND3, CCNDBP1, CCNE2, CCNG1, CCNG2, CCNH, CCNI, CCNJ, CCNK, CCNL1,
CCNL2, CCNP, CCNT1, CCNT2, CCNY, CCNYL1, CCP110, CCPG1, CCR10, CCS, CCSAP, CCSER2, CCT2, CCT3, CCT4, CCT5, CCT6A, CCT6B, CCT7, CCT8, CCZ1, CCZ1B, CD164, CD19, CD248,
CD274, CD276, CD2BP2, CD300LG, CD320, CD36, CD3D, CD40, CD46, CD55, CD58, CD59, CD63, CD7, CD72, CD74, CD83, CD8A, CDADC1, CDC14A, CDC14B, CDC16, CDC20, CDC23, CDC25A,
CDC25B, CDC25C, CDC26, CDC27, CDC37, CDC37L1, CDC40, CDC42, CDC42BPA, CDC42EP1, CDC42EP2, CDC42EP4, CDC42SE1, CDC42SE2, CDC45, CDC50A, CDC5L, CDC6, CDC73, CDCA2, CDCA3, CDCA4, CDCA5, CDCA7, CDCA8,
CDH1, CDH15, CDH23, CDH24, CDHR2, CDHR3, CDIP1, CDIPT, CDK1, CDK11A, CDK11B, CDK12, CDK13, CDK16, CDK17, CDK19, CDK2, CDK2AP2, CDK4, CDK5, CDK5RAP1, CDK5RAP2, CDK5RAP3, CDK6, CDK7,
CDK8, CDK9, CDKAL1, CDKL3, CDKL4, CDKL5, CDKN1A, CDKN1B, CDKN2AIP, CDKN2B, CDKN2C, CDKN2D, CDKN3, CDNF, CDPF1, CDR2, CDR2L, CDS1, CDV3, CEACAM1, CEBPA, CEBPB, CEBPG, CEBPZ, CEBPZOS,
CELF1, CEMIP, CEMIP2, CEMP1, CENATAC, CENPA, CENPC, CENPE, CENPH, CENPI, CENPK, CENPO, CENPQ, CENPS, CENPS-CORT, CENPT, CENPU, CENPX, CEP104, CEP112, CEP120, CEP126, CEP128, CEP152, CEP170B,
CEP20, CEP250, CEP290, CEP295, CEP350, CEP43, CEP44, CEP55, CEP57L1, CEP68, CEP70, CEP76, CEP78, CEP83, CEP85, CEP89, CEP95, CEP97, CEPT1, CERS2, CERS4, CERS6, CERT1, CES1, CES2,
CES3, CES4A, CETN2, CETN3, CFAP126, CFAP184, CFAP20, CFAP206, CFAP36, CFAP410, CFAP418, CFAP52, CFAP53, CFAP65, CFAP68, CFAP70, CFAP96, CFAP97, CFB, CFDP1, CFI, CFL1, CFLAR, CGB2, CGGBP1,
CGN, CGRRF1, CHAF1A, CHAF1B, CHCHD1, CHCHD3, CHCHD4, CHCHD5, CHCHD7, CHCT1, CHD1, CHD1L, CHD2, CHD3, CHD4, CHD6, CHD8, CHD9, CHDH, CHEK1, CHEK2, CHERP, CHFR, CHI3L2, CHIC2,
CHID1, CHIT1, CHKB, CHKB-CPT1B, CHLSN, CHM, CHML, CHMP1A, CHMP1B, CHMP2B, CHMP3, CHMP4B, CHMP4C, CHMP5, CHN2, CHP1, CHPF, CHPF2, CHPT1, CHRAC1, CHRNA5, CHRNB1, CHRNB2, CHRNB4, CHST12,
CHST13, CHST15, CHST9, CHSY1, CHTF8, CHTOP, CHUK, CHURC1, CHURC1-FNTB, CIAO1, CIAO2A, CIAO3, CIAPIN1, CIB1, CIB2, CIBAR1, CIC, CIDEC, CILK1, CIMIP2B, CIMIP2C, CINP, CIP2A, CIRBP, CISD1,
CISD2, CISH, CIT, CITED2, CITED4, CKAP2, CKAP2L, CKAP5, CKB, CKLF, CKLF-CMTM1, CKMT2, CKS1B, CKS2, CLASP1, CLASP2, CLASRP, CLCC1, CLCF1, CLCN2, CLCN3, CLCN4, CLCN5, CLCN6, CLCN7,
CLDN1, CLDN12, CLDN14, CLDN16, CLDN19, CLDN4, CLDN6, CLDN7, CLDND1, CLDND2, CLEC16A, CLHC1, CLIC1, CLIC3, CLIC4, CLIP1, CLIP2, CLK1, CLK2, CLK3, CLK4, CLN5, CLN6, CLN8, CLNS1A,
CLOCK, CLP1, CLPP, CLPX, CLSPN, CLSTN1, CLSTN3, CLTA, CLTC, CLU, CLUH, CLYBL, CMC1, CMC2, CMC4, CMTM3, CMTM4, CMTM7, CMTM8, CMTR1, CMTR2, CNBD2, CNDP2, CNEP1R1, CNGA1,
CNIH1, CNIH2, CNIH3, CNIH4, CNKSR1, CNKSR3, CNN1, CNN3, CNNM2, CNNM3, CNOT1, CNOT10, CNOT11, CNOT12, CNOT2, CNOT6, CNOT6L, CNOT7, CNOT8, CNOT9, CNP, CNPPD1, CNPY4, CNST, CNTD1,
CNTRL, CNTROB, COA1, COA3, COA4, COA5, COA6, COA7, COASY, COBLL1, COCH, COG1, COG2, COG3, COG4, COG5, COG7, COG8, COIL, COL16A1, COL27A1, COL9A2, COL9A3, COLEC11, COLGALT1,
COMMD1, COMMD10, COMMD2, COMMD3, COMMD3-BMI1, COMMD4, COMMD5, COMMD6, COMMD8, COMMD9, COMT, COMTD1, COP1, COPA, COPB1, COPB2, COPE, COPG1, COPG2, COPRS, COPS2, COPS3, COPS4, COPS5, COPS6,
COPS7A, COPS7B, COPS8, COPS9, COPZ1, COQ10B, COQ2, COQ4, COQ5, COQ8A, COQ8B, COQ9, CORO1A, CORO1C, CORO2A, CORO6, CORO7, CORO7-PAM16, COTL1, COX10, COX11, COX14, COX15, COX16, COX17,
COX18, COX20, COX4I1, COX5B, COX6A1, COX6B1, COX6B2, COX6C, COX7A2, COX7A2L, COX7B, COX7C, COX8A, COXFA4, CP, CPAP, CPB2, CPD, CPE, CPEB2, CPEB3, CPEB4, CPED1, CPLANE2, CPLX2,
CPN2, CPNE1, CPNE3, CPOX, CPPED1, CPQ, CPS1, CPSF1, CPSF2, CPSF3, CPSF4, CPSF6, CPSF7, CPT1B, CPT2, CPVL, CRACR2B, CRADD, CRAMP1, CRBN, CREB1, CREB3, CREB3L2, CREB3L3, CREB3L4,
CREB5, CREBBP, CREBL2, CREBRF, CREBZF, CREG1, CRELD1, CRELD2, CREM, CRHR1, CRIM1, CRIP1, CRIPAK, CRIPT, CRIPTO, CRISPLD2, CRK, CRKL, CRLS1, CROT, CRTAP, CRTC2, CRY2, CRYGC, CRYM,
CRYZ, CRYZL1, CS, CSAD, CSDE1, CSE1L, CSF1, CSGALNACT2, CSK, CSKMT, CSNK1A1, CSNK1D, CSNK1E, CSNK1G1, CSNK1G2, CSNK1G3, CSNK2A1, CSNK2A2, CSNK2B, CSPP1, CSRNP1, CSRNP2, CSRNP3, CSRP1, CSRP2,
CST3, CSTB, CSTF1, CSTF3, CSTPP1, CTCF, CTDNEP1, CTDP1, CTDSP1, CTDSP2, CTDSPL2, CTF1, CTH, CTIF, CTNNA1, CTNNB1, CTNNBIP1, CTNNBL1, CTNND1, CTNS, CTPS1, CTPS2, CTR9, CTSA, CTSB,
CTSC, CTSD, CTSH, CTSL, CTSV, CTTN, CTTNBP2NL, CTU1, CTU2, CTXN2, CUEDC1, CUEDC2, CUL1, CUL2, CUL3, CUL4A, CUL4B, CUL5, CUL7, CUL9, CUTC, CUX1, CWC15, CWC25, CWF19L1,
CWF19L2, CX3CL1, CXADR, CXCL17, CYB561A3, CYB5A, CYB5B, CYB5D1, CYB5D2, CYB5R3, CYB5R4, CYB5R5, CYBA, CYBC1, CYC1, CYCS, CYFIP1, CYGB, CYLD, CYP1A1, CYP20A1, CYP27A1, CYP2D6, CYP2J2, CYP2R1,
CYP2U1, CYP2W1, CYP3A43, CYP3A5, CYP46A1, CYP4F12, CYP4F2, CYP4F3, CYP51A1, CYP8B1, CYREN, CYRIB, CYSRT1, CYSTM1, CYTH1, CYTH2, CZIB, D2HGDH, DAAM1, DAB1, DACH2, DACT3, DAD1, DAG1, DAGLB,
DALRD3, DAPK2, DAPK3, DAZAP1, DBF4B, DBI, DBNL, DBP, DBR1, DBT, DCAF1, DCAF11, DCAF12, DCAF13, DCAF15, DCAF16, DCAF17, DCAF5, DCAF6, DCAF7, DCAF8, DCAKD, DCBLD1, DCK, DCLRE1B,
DCP1A, DCP1B, DCP2, DCPH1, DCTD, DCTN1, DCTN2, DCTN4, DCTN5, DCTPP1, DCUN1D1, DCUN1D2, DCUN1D4, DCUN1D5, DCXR, DDA1, DDB1, DDC, DDHD2, DDI2, DDIAS, DDIT3, DDIT4, DDO, DDOST,
DDR1, DDRGK1, DDX1, DDX10, DDX11, DDX17, DDX18, DDX19A, DDX19B, DDX21, DDX24, DDX27, DDX39A, DDX39B, DDX3X, DDX3Y, DDX41, DDX42, DDX46, DDX47, DDX49, DDX5, DDX50, DDX51, DDX52,
DDX55, DDX56, DDX6, DDX60L, DEAF1, DECR1, DECR2, DEDD, DEDD2, DEF6, DELE1, DEMA1, DENND10, DENND1B, DENND1C, DENND2B, DENND2C, DENND4A, DENND4B, DENND4C, DENND5A, DENND6A, DENR, DEPDC1, DEPDC1B,
DEPDC4, DEPDC5, DEPDC7, DEPP1, DEPTOR, DERL1, DERPC, DESI1, DESI2, DET1, DEXI, DFFA, DFFB, DGAT1, DGAT2, DGCR2, DGCR6L, DGCR8, DGKA, DGKE, DGKK, DGKQ, DGKZ, DGLUCY, DGUOK,
DHCR24, DHCR7, DHFR, DHFR2, DHODH, DHPS, DHRS1, DHRS11, DHRS12, DHRS13, DHRS2, DHRS3, DHRS4, DHRS4L2, DHRS7B, DHTKD1, DHX15, DHX16, DHX29, DHX30, DHX32, DHX33, DHX34, DHX35, DHX36,
DHX37, DHX38, DHX57, DHX58, DHX8, DHX9, DIABLO, DIAPH1, DIAPH3, DICER1, DIDO1, DIMT1, DIO1, DIP2A, DIP2B, DIP2C-AS1, DIPK2A, DIS3, DIS3L, DIS3L2, DISP2, DISP3, DIXDC1, DKC1, DKK1,
DKKL1, DLAT, DLC1, DLG1, DLG2, DLG4, DLG5, DLGAP4, DLGAP5, DLL1, DLL4, DLST, DLX1, DLX2, DLX4, DLX6, DMAC2, DMAC2L, DMAP1, DMGDH, DMTF1, DMTN, DMWD, DNA2, DNAAF10,
DNAAF19, DNAAF3, DNAAF5, DNAAF6, DNAAF8, DNAH14, DNAI1, DNAI4, DNAI7, DNAJA1, DNAJA2, DNAJA3, DNAJB1, DNAJB11, DNAJB12, DNAJB14, DNAJB2, DNAJB4, DNAJB6, DNAJB9, DNAJC1, DNAJC11, DNAJC12, DNAJC13, DNAJC14,
DNAJC16, DNAJC18, DNAJC19, DNAJC2, DNAJC21, DNAJC24, DNAJC25, DNAJC25-GNG10, DNAJC27, DNAJC28, DNAJC3, DNAJC30, DNAJC4, DNAJC5, DNAJC7, DNAJC8, DNAL1, DNAL4, DNASE1, DNASE1L1, DNASE2, DNER, DNLZ, DNM1L, DNMBP,
DNMT1, DNMT3A, DNMT3B, DNPEP, DNPH1, DNTTIP1, DNTTIP2, DOCK1, DOCK4, DOCK5, DOCK6, DOCK7, DOK4, DOK6, DOLK, DOLPP1, DONSON, DOP1A, DOP1B, DOT1L, DPAGT1, DPCD, DPEP1, DPF2, DPF3,
DPH1, DPH3, DPH5, DPH6, DPM1, DPM3, DPP3, DPP4, DPP9, DPY19L1, DPY19L3, DPY19L4, DPYSL2, DQX1, DR1, DRAM1, DRAM2, DRAP1, DRC10, DRC3, DRC4, DRC7, DRC9, DRG1, DRG2,
DROSHA, DSC2, DSCC1, DSE, DSG2, DSN1, DSP, DST, DSTN, DSTYK, DTD1, DTD2, DTWD1, DTWD2, DTX3L, DUS1L, DUS3L, DUS4L, DUSP1, DUSP10, DUSP11, DUSP12, DUSP16, DUSP19, DUSP28,
DUSP3, DUSP5, DUSP6, DUSP7, DUSP8, DUSP9, DVL1, DXO, DYM, DYNC1H1, DYNC1LI1, DYNC2I1, DYNLL1, DYNLL2, DYNLRB1, DYNLT1, DYNLT2, DYNLT2B, DYNLT3, DYNLT4, DYRK1A, DYRK3, DYRK4, DZIP1, DZIP3,
E2F1, E2F2, E2F3, E2F4, E2F5, E2F7, E4F1, EAF1, EAF2, EAPP, EARS2, EBP, EBPL, ECD, ECE2, ECH1, ECHDC1, ECHDC2, ECI1, ECI2, ECPAS, ECSIT, ECT2, EDA2R, EDC3,
EDC4, EDEM1, EDEM2, EDEM3, EDF1, EDRF1, EEA1, EED, EEF1A1, EEF1AKMT1, EEF1AKMT4, EEF1AKMT4-ECE2, EEF1B2, EEF1D, EEF1E1, EEF1E1-BLOC1S5, EEF1G, EEF2, EEF2K, EEF2KMT, EEFSEC, EEIG1, EEIG2, EEPD1, EFCAB11,
EFCAB12, EFCAB13, EFCAB14, EFEMP2, EFHB, EFHC1, EFL1, EFNA1, EFNA3, EFNA4, EFNB1, EFNB2, EFTUD2, EGLN2, EGLN3, EGR1, EGR3, EHBP1, EHD1, EHD4, EHHADH, EHMT2, EI24, EID2, EID2B,
EIF1, EIF1AD, EIF1AX, EIF1AY, EIF1B, EIF2A, EIF2AK1, EIF2AK3, EIF2AK4, EIF2B1, EIF2B2, EIF2B4, EIF2B5, EIF2D, EIF2S2, EIF2S3, EIF3A, EIF3B, EIF3E, EIF3F, EIF3G, EIF3H, EIF3J, EIF3K, EIF3L,
EIF3M, EIF4A1, EIF4A2, EIF4A3, EIF4B, EIF4E, EIF4E2, EIF4EBP2, EIF4EBP3, EIF4ENIF1, EIF4G1, EIF4G2, EIF4G3, EIF4H, EIF5, EIF5A, EIF5A2, EIF5B, EIF6, EIPR1, ELAC1, ELAC2, ELF1, ELF2, ELF3,
ELK4, ELL, ELL2, ELL3, ELMO2, ELMOD2, ELMOD3, ELOA, ELOB, ELOC, ELOF1, ELOVL1, ELOVL3, ELOVL5, ELOVL6, ELOVL7, ELP1, ELP2, ELP3, ELP4, ELP5, ELP6, EMC1, EMC2, EMC3,
EMC4, EMC6, EMC7, EMC8, EMC9, EMD, EME1, EME2, EMG1, EMILIN2, EML4, EMP2, EMSY, ENAH, ENC1, ENDOG, ENGASE, ENHO, ENKD1, ENKUR, ENO1, ENO2, ENO3, ENOPH1, ENOSF1,
ENOX2, ENPP1, ENPP3, ENSA, ENTPD2, ENTPD5, ENTPD6, ENTPD7, ENTPD8, ENTR1, ENTREP3, ENY2, EOGT, EOLA1, EOLA2, EOMES, EP300, EP400P1, EPAS1, EPB41, EPB41L4B, EPB41L5, EPC1, EPC2, EPCAM,
EPG5, EPHA1, EPHA2, EPHB3, EPHB4, EPHX1, EPHX2, EPM2A, EPM2AIP1, EPN1, EPOR, EPPK1, EPRS1, EPS15L1, EPS8, EPS8L2, EPS8L3, ERAL1, ERAP1, ERBB2, ERBB3, ERBIN, ERC1, ERCC1, ERCC2,
ERCC3, ERCC4, ERCC5, ERCC6, ERCC6L, ERCC6L2, ERCC8, ERF, ERG28, ERGIC1, ERGIC2, ERH, ERICH1, ERICH6, ERLEC1, ERLIN1, ERLIN2, ERLN, ERMARD, ERMP1, ERN1, ERO1A, ERO1B, ERP29, ERP44,
ERRFI1, ERV3-1, ERVK3-1, ESCO1, ESCO2, ESD, ESF1, ESPL1, ESPN, ESR2, ESRP2, ESRRA, ESS2, ESYT1, ESYT2, ESYT3, ETAA1, ETFA, ETFB, ETFDH, ETFRF1, ETHE1, ETNK1, ETNPPL, ETS2,
ETV2, ETV4, ETV5, ETV6, EVA1A, EVA1B, EVI5, EVI5L, EVL, EVPL, EXD1, EXD2, EXD3, EXO5, EXOC1, EXOC2, EXOC3L4, EXOC4, EXOC5, EXOC6B, EXOC7, EXOG, EXOSC1, EXOSC10, EXOSC2,
EXOSC3, EXOSC4, EXOSC5, EXOSC6, EXOSC7, EXOSC8, EXOSC9, EXT1, EXT2, EXTL1, EXTL2, EXTL3, EYA3, EYS, EZH1, EZH2, EZR, F10, F11, F12, F2, F2RL1, F3, F5, F7,
FA2H, FAABTP, FAAH, FAAH2, FAAP20, FAAP24, FABP1, FABP3, FABP5, FADD, FADS1, FADS2, FAF1, FAF2, FAH, FAHD1, FAHD2A, FAM107B, FAM110A, FAM114A2, FAM117A, FAM117B, FAM120AOS, FAM120B, FAM120C,
FAM131A, FAM133B, FAM135A, FAM135B, FAM13A, FAM149B1, FAM156A, FAM161A, FAM162A, FAM169A, FAM174A, FAM174B, FAM174C, FAM177A1, FAM182B, FAM185A, FAM186A, FAM187A, FAM193B, FAM20A, FAM20C, FAM216A, FAM219A, FAM219B, FAM220A,
FAM221B, FAM222A, FAM222B, FAM227A, FAM227B, FAM228B, FAM229B, FAM234A, FAM241A, FAM32A, FAM3A, FAM3B, FAM43A, FAM43B, FAM47E, FAM53C, FAM76A, FAM76B, FAM81A, FAM86B1, FAM86B2, FAM8A1, FAM91A1, FAN1, FANCA,
FANCC, FANCE, FANCG, FANCI, FANCL, FANCM, FANK1, FARP2, FARSA, FAS, FASN, FASTK, FASTKD1, FASTKD2, FASTKD3, FASTKD4, FASTKD5, FAT1, FAU, FAXC, FAXDC2, FBF1, FBH1, FBL, FBLL1,
FBLN1, FBN3, FBRS, FBXL12, FBXL13, FBXL15, FBXL17, FBXL20, FBXL4, FBXL5, FBXL6, FBXL8, FBXL9P, FBXO11, FBXO15, FBXO16, FBXO17, FBXO2, FBXO21, FBXO22, FBXO24, FBXO25, FBXO27, FBXO28, FBXO30,
FBXO31, FBXO33, FBXO34, FBXO38, FBXO4, FBXO42, FBXO44, FBXO45, FBXO46, FBXO48, FBXO5, FBXO7, FBXO9, FBXW11, FBXW2, FBXW4, FBXW7, FBXW8, FBXW9, FCF1, FCGRT, FCHO1, FCHO2, FCHSD1, FCHSD2,
FDFT1, FDPS, FDX1, FDX2, FDXACB1, FDXR, FEM1B, FEM1C, FEN1, FER, FERMT1, FERMT2, FERMT3, FGA, FGB, FGD4, FGD6, FGF20, FGFR1, FGFR1OP2, FGFR4, FGFRL1, FGG, FGGY, FGL1,
FH, FHIP1A, FHIP1B, FHL2, FHOD1, FHOD3, FICD, FIGN, FILIP1L, FIP1L1, FIRRM, FIS1, FITM1, FIZ1, FKBP14, FKBP15, FKBP1A, FKBP1B, FKBP2, FKBP3, FKBP4, FKBP5, FKBP7, FKBP8, FKBP9,
FKSG59, FKTN, FLII, FLNA, FLOT1, FLRT3, FLT3LG, FLVCR1, FLYWCH1, FLYWCH2, FMC1, FMNL1, FMNL2, FMNL3, FMO4, FMO5, FMR1, FN1, FNBP1, FNBP1L, FNBP4, FNDC3A, FNDC3B, FNIP1, FNIP2,
FNTA, FOS, FOSB, FOSL1, FOSL2, FOXA1, FOXA3, FOXC1, FOXD1, FOXJ1, FOXJ3, FOXK2, FOXL1, FOXM1, FOXN2, FOXN3, FOXO1, FOXO3, FOXO4, FOXO6, FOXP1, FOXQ1, FOXRED1, FOXRED2, FPGS,
FPGT, FPR1, FRA10AC1, FRAS1, FRAT1, FRAT2, FREM1, FRG1, FRK, FRMD4B, FRMD5, FRMD6, FRRS1, FRS2, FRS3, FRY, FRYL, FSAF1, FSBP, FSCN1, FSD1, FSD1L, FST, FSTL3, FTCD,
FTCDNL1, FTH1, FTL, FUBP1, FUBP3, FUCA1, FUCA2, FUNDC1, FUOM, FUS, FUT5, FUT6, FUT8, FXN, FXR2, FXYD1, FXYD2, FXYD6, FYN, FYRD1, FYTTD1, FZD5, FZD8, FZD9, FZR1,
G2E3, G3BP1, G3BP2, G6PC1, G6PC3, G6PD, GAA, GABARAP, GABARAPL1, GABARAPL2, GABPA, GABRE, GADD45A, GADD45B, GADD45GIP1, GAK, GAL3ST1, GALE, GALK2, GALM, GALNS, GALNT2, GALNT4, GALT, GAN,
GANAB, GANC, GAPDH, GAPVD1, GAR1, GAREM1, GARIN2, GARRE1, GARS1, GART, GAS2, GAS2L3, GASK1B, GATA2, GATA4, GATA6, GATAD1, GATAD2A, GATD1, GATD3, GATD3B, GATM, GBA2, GBF1, GBP2,
GCA, GCAT, GCC1, GCC2, GCDH, GCH1, GCHFR, GCKR, GCLC, GCLM, GCN1, GCNT1, GCNT2, GCNT3, GCSH, GDAP1, GDAP2, GDE1, GDF11, GDF15, GDF5, GDF9, GDPD1, GDPD2, GDPGP1,
GEMIN2, GEMIN4, GEMIN5, GEMIN6, GEMIN7, GEMIN8, GET1, GET3, GET4, GFER, GFI1, GFI1B, GFM1, GFM2, GFOD2, GFPT1, GFPT2, GGA2, GGA3, GGCT, GGCX, GGH, GGNBP2, GGPS1, GGT1,
GGT7, GHDC, GHITM, GID4, GID8, GIGYF2, GIN1, GINM1, GINS1, GINS2, GINS3, GINS4, GIPC1, GIPC2, GIPR, GIT2, GJB1, GJC2, GK, GK5, GLA, GLB1, GLB1L, GLCCI1, GLCE,
GLDC, GLE1, GLG1, GLIPR1L1, GLIS2, GLMN, GLMP, GLO1, GLOD4, GLRA1, GLRA2, GLRX, GLRX2, GLRX5, GLS, GLS2, GLT8D2, GLTP, GLTPD2, GLUD1, GLUL, GLYCTK, GLYR1, GMCL1, GMDS,
GMEB1, GMEB2, GMFB, GMNN, GMPPA, GMPPB, GMPS, GNA11, GNA12, GNAI2, GNAI3, GNAQ, GNAS, GNAT2, GNB1, GNB1L, GNB2, GNE, GNG4, GNG7, GNL1, GNL2, GNL3, GNL3L, GNMT,
GNPAT, GNPDA2, GNPTAB, GNPTG, GNS, GOLGA1, GOLGA2, GOLGA4, GOLGA5, GOLGA7, GOLGA8A, GOLGA8B, GOLGB1, GOLPH3, GOLPH3L, GON4L, GON7, GOPC, GORAB, GORASP1, GOSR1, GOSR2, GOT1, GOT2, GPAA1,
GPALPP1, GPANK1, GPATCH11, GPATCH2L, GPATCH3, GPATCH4, GPATCH8, GPBP1L1, GPC2, GPC3, GPCPD1, GPD1, GPER1, GPHA2, GPHN, GPHRA, GPHRB, GPI, GPKOW, GPN1, GPN2, GPN3, GPR107, GPR108, GPR137,
GPR137C, GPR146, GPR157, GPR158, GPR160, GPR17, GPR21, GPR3, GPR35, GPR39, GPR6, GPR78, GPRC5C, GPS1, GPS2, GPSM2, GPSM3, GPT, GPT2, GPX1, GPX2, GPX3, GPX4, GRAMD1A, GRAMD2B,
GRAMD4, GRB2, GRB7, GREB1, GRHL1, GRHPR, GRIA2, GRIFIN, GRIPAP1, GRK3, GRK4, GRK5, GRK6, GRM1, GRM2, GRN, GRPEL1, GRPEL2, GRSF1, GRTP1, GSDMA, GSDMD, GSE1, GSK3A, GSK3B
